Organism: Arabidopsis thaliana
Source: AGRIS AtRegNet

DAP-seq targets, PMID 27203113 (829):
A/N-InvA, AAE3, AAP1, ABCB13, ABCG19, ABCG29, ABCG40, ACA4, ACLA-1, ACR11, AFP1, AGC2-1, AGL17, AHA10, ALA3, ALC, ANAC026, ANL2, AP19, ARF10, ARL, ARP6, ASG4, ASG5, ASN2,
AT1G02620, AT1G03030, AT1G04490, AT1G04684, AT1G06270, AT1G06360, AT1G07520, AT1G08180, AT1G08590, AT1G09520, AT1G10538, AT1G10730, AT1G10780, AT1G11185, AT1G11280, AT1G11540, AT1G11655, AT1G11700, AT1G11730, AT1G12570, AT1G12760, AT1G13310, AT1G13640, AT1G14040, AT1G14120,
AT1G15290, AT1G15810, AT1G16170, AT1G16220, AT1G16790, AT1G17450, AT1G17500, AT1G17545, AT1G18290, AT1G18720, AT1G19000, AT1G19200, AT1G19240, AT1G20910, AT1G21000, AT1G23052, AT1G23230, AT1G23990, AT1G24577, AT1G25550, AT1G26090, AT1G26940, AT1G28000, AT1G30580, AT1G30640,
AT1G32710, AT1G34500, AT1G35840, AT1G37120, AT1G37180, AT1G41920, AT1G43763, AT1G47395, AT1G48220, AT1G49490, AT1G49500, AT1G50270, AT1G50380, AT1G52050, AT1G52060, AT1G52140, AT1G53023, AT1G53100, AT1G53285, AT1G53635, AT1G53690, AT1G54870, AT1G55050, AT1G55440, AT1G55964,
AT1G59690, AT1G59740, AT1G60670, AT1G60820, AT1G61150, AT1G61390, AT1G61660, AT1G62181, AT1G62660, AT1G63295, AT1G63855, AT1G63920, AT1G64107, AT1G64370, AT1G65150, AT1G65900, AT1G66860, AT1G67105, AT1G67910, AT1G67920, AT1G68040, AT1G68238, AT1G68350, AT1G68670, AT1G68680,
AT1G69030, AT1G69526, AT1G69900, AT1G70790, AT1G72220, AT1G72960, AT1G73440, AT1G73920, AT1G75090, AT1G75590, AT1G76892, AT1G76910, AT1G77280, AT1G77750, AT1G77765, AT1G78740, AT1G79245, AT1G80470, AT1G80865, AT2G01008, AT2G01023, AT2G01690, AT2G01710, AT2G02030, AT2G02630,
AT2G04190, AT2G04410, AT2G06985, AT2G07150, AT2G11290, AT2G12880, AT2G13116, AT2G14255, AT2G14640, AT2G16670, AT2G16900, AT2G17160, AT2G17360, AT2G18090, AT2G18310, AT2G18400, AT2G18630, AT2G19200, AT2G20070, AT2G20270, AT2G20620, AT2G21210, AT2G21220, AT2G22200, AT2G22510,
AT2G22530, AT2G23321, AT2G24750, AT2G24990, AT2G25480, AT2G25565, AT2G25980, AT2G27180, AT2G27410, AT2G28270, AT2G28710, AT2G28790, AT2G29000, AT2G29240, AT2G30670, AT2G31215, AT2G31390, AT2G33370, AT2G33400, AT2G33550, AT2G33930, AT2G34890, AT2G35140, AT2G35640, AT2G36571,
AT2G37140, AT2G38500, AT2G39020, AT2G39360, AT2G40280, AT2G41380, AT2G41650, AT2G41870, AT2G43440, AT2G43445, AT2G43560, AT2G43745, AT2G43760, AT2G44670, AT2G45020, AT2G45590, AT2G48080, AT3G02710, AT3G03460, AT3G04040, AT3G04445, AT3G04470, AT3G04490, AT3G05230, AT3G05810,
AT3G06665, AT3G06670, AT3G07350, AT3G11960, AT3G12210, AT3G13070, AT3G13510, AT3G14395, AT3G14430, AT3G14431, AT3G14860, AT3G14880, AT3G16560, AT3G17250, AT3G17520, AT3G19030, AT3G19515, AT3G19540, AT3G20380, AT3G21330, AT3G21460, AT3G21530, AT3G23109, AT3G23620, AT3G24490,
AT3G24610, AT3G25750, AT3G25790, AT3G25795, AT3G27095, AT3G27180, AT3G27330, AT3G28155, AT3G30405, AT3G30455, AT3G31909, AT3G33055, AT3G33058, AT3G41979, AT3G44500, AT3G44830, AT3G45210, AT3G45410, AT3G45840, AT3G46410, AT3G46875, AT3G46904, AT3G47560, AT3G48205, AT3G48346,
AT3G49350, AT3G50580, AT3G50651, AT3G50910, AT3G52730, AT3G53190, AT3G53940, AT3G54450, AT3G54830, AT3G54880, AT3G55350, AT3G57030, AT3G57570, AT3G57630, AT3G58610, AT3G59510, AT3G60110, AT3G60520, AT3G60690, AT3G60750, AT3G61111, AT3G61826, AT3G61950, AT3G62110, AT3G62422,
AT4G00750, AT4G01390, AT4G01515, AT4G02055, AT4G02555, AT4G02715, AT4G03150, AT4G04590, AT4G05070, AT4G06538, AT4G06565, AT4G06572, AT4G06700, AT4G09360, AT4G09620, AT4G11030, AT4G11860, AT4G12010, AT4G12270, AT4G12275, AT4G13620, AT4G13860, AT4G14149, AT4G14470, AT4G14480,
AT4G15670, AT4G15680, AT4G15700, AT4G15810, AT4G15990, AT4G16267, AT4G16807, AT4G17215, AT4G17310, AT4G18220, AT4G18340, AT4G18465, AT4G18596, AT4G18650, AT4G19150, AT4G19470, AT4G19500, AT4G20006, AT4G20820, AT4G22120, AT4G22430, AT4G22820, AT4G23370, AT4G23540, AT4G23590,
AT4G24440, AT4G24920, AT4G25620, AT4G25770, AT4G25835, AT4G25870, AT4G26480, AT4G26620, AT4G26650, AT4G27720, AT4G28410, AT4G29690, AT4G29905, AT4G29950, AT4G30470, AT4G30975, AT4G31170, AT4G32340, AT4G32475, AT4G32620, AT4G32630, AT4G33960, AT4G33980, AT4G34103, AT4G34419,
AT4G34555, AT4G34560, AT4G34760, AT4G34950, AT4G35210, AT4G35270, AT4G36052, AT4G36245, AT4G36750, AT4G36850, AT4G38980, AT4G39672, AT4G39780, AT4G39960, AT4G40070, AT5G01670, AT5G02480, AT5G02890, AT5G03010, AT5G03060, AT5G03380, AT5G03830, AT5G04460, AT5G04650, AT5G04780,
AT5G04960, AT5G05240, AT5G05400, AT5G07140, AT5G07675, AT5G08480, AT5G08670, AT5G10210, AT5G11460, AT5G11700, AT5G12060, AT5G13970, AT5G14050, AT5G14260, AT5G14700, AT5G14850, AT5G15180, AT5G15820, AT5G18220, AT5G18600, AT5G19100, AT5G19190, AT5G19970, AT5G20940, AT5G24130,
AT5G24890, AT5G26010, AT5G26200, AT5G27480, AT5G28698, AT5G28920, AT5G29550, AT5G33175, AT5G33259, AT5G35130, AT5G35240, AT5G35870, AT5G38000, AT5G38200, AT5G39590, AT5G41109, AT5G41401, AT5G41580, AT5G41685, AT5G42591, AT5G42840, AT5G42965, AT5G43020, AT5G44005, AT5G44270,
AT5G44710, AT5G45350, AT5G45500, AT5G46060, AT5G47020, AT5G49780, AT5G50805, AT5G51500, AT5G51630, AT5G52050, AT5G52055, AT5G52820, AT5G53451, AT5G53480, AT5G53592, AT5G53620, AT5G56365, AT5G57785, AT5G58610, AT5G58840, AT5G58980, AT5G59760, AT5G60070, AT5G60310, AT5G60750,
AT5G61412, AT5G62720, AT5G62900, AT5G63168, AT5G63240, AT5G65320, AT5G65400, AT5G65660, AT5G65980, AT5G66817, AT5G67411, AT7SL-1, ATB' ALPHA, ATCS, ATL15, ATL3, ATL8, ATP-PRT1, ATXR2, AUF2, AVA-P2, B73, BAP1, BAP2, BARS1,
BCA5, BGAL4, BOR1, BRXL4, BSK3, BST1, BT2, BZIP53, c-NAD-MDH1, CAP1, CAX1, CAX2, CBF1, CDF1, CDT1, CEN2, CHLM, CHX9, cICDH, CIPK13, CIPK23, CIPK3, CIPK7, CJD1, CKI1,
CLASP, CLC-A, CLC-D, CLT1, CLV1, COL5, COX15, CP1, CRK1, CSLB06, CSTF77, CXIP1, CYP710A1, CYP78A10, CYP78A9, CYP86A2, CYP87A2, DAF1, DIN11, DIR6, DiT1, DL1D, DMT2, DPBF2, DPMS1,
DRM2, DRM3, DWF5, EDL2, EIN2, ELM1, EMB1467, emb1703, emb2394, EMB2729, EMB2759, EMB3131, ENODL2, ERF73, EXPB2, FAB1D, FES1, FEY, FMO GS-OX3, FY, G6PD2, GA3OX1, GAE6, GATA14, GATA5,
GAUT7, GC6, GGT1, GH9A4, GLCAK, GLR2.2, GLYI7, GMD1, GNA1, GPP1, GRF1, GRV2, GS2, GSL10, GSR2, GSTU19, GT72B1, GYRB2, HA7, HB1, HB40, HCF136, HEME1, HGL1, HHP3,
HIRA, HK1, HMT3, HOT5, HR1, HRS1, HSFA7A, HSP17.4, HTA8, IDH-V, IDH-VI, IMPA-7, IP5PII, iPGAM1, ISA1, KCS16, KCS5, KINESIN-13A, KNAT4, KUP5, LBD37, LBD38, LBD39, LCR25, LCR35,
LEA3, LFR, LNO1, LPR2, LSF1, LTA3, LUP1, MAN2, MBD3, MBR2, MCT1, MDAR6, MEE45, MEE59, MES13, MGP, MIR160c, MIR169a, MIR169m, MIR414, MIR831, MIR834, MNS3, MPK17, MPK18,
mSFC1, MT1C, MYB10, MYB27, MYB30, MYB34, MYB43, MYB48, MYB59, NARA5, NAS1, NCED2, NET4A, NF-YA5, NFD6, NFU2, NFU3, NHX1, NIA1, NIR1, NMT2, NRT1.1, NRT1.5, NRT1:2, NRT2.6,
NUDX19, NUDX25, OPT3, ORP4C, OXS2, PARP1, PBP1, PCL1, PDF1.2, PEN1, PEP, PERK11, PEX12, PEX5, PFA-DSP2, PFI, PGM, PGPS2, PHB4, PHL1, PHO1, PHO1;H1, PHOT2, PHR1, PI4K GAMMA 7,
PID2, PIL2, PIN3, PK1B, PLDP1, PMEPCRA, PMT6, POL, PP2-A9, PP2C5, PPC2, PPC3, PPCK1, PR-1-LIKE, PR1, PRF4, PRS3, PRXQ, PSAH-1, PSS1, PUB25, PUM23, PUM4, PUX5, QS,
RALF23, RBL, RBL7, RCAR3, RDR2, RGA1, RGLG4, RGP3, RHL1, RHS19, RIC6, RIK, RIN1, RIP4, RKP, ROP10, ROT3, RPN1A, RPN1B, RSH2, RSW10, RTFL11, RVE2, SAD2, SAG21,
SAHH2, SAP, SBT4.12, SCL8, SCPL49, scpl50, SDE5, SEC22, SERAT2;2, SFP2, SHA1, SHM4, SIR, SIRANBP, SMB, SNRK2.3, SNRK2.9, SNX2a, SNZ, SPA2, SPA4, SPL1, SPL15, SSL1, ST4C,
STY46, SULTR3;5, SULTR4;1, SVL2, SVR1, SWEET17, TAR1, TAS2, TCP14, TGA1, THAS1, TIM8, TIP2, TLP5, TOC64-III, TOE2, TOPP3, TPI, TPPB, TPS10, TPS11, TPS9, TRA2, TSB1, UBA1,
UBC18, UBC20, UBC30, UBL5, UBP16, UBP18, UBQ7, UCL1, UGT76E11, UGT84A3, UMAMIT17, UMAMIT35, UMAMIT36, UPM1, UVH3, UXS5, VSR6, WNK7, WOX1, WPP2, WRKY58, WRKY8, XRN4, XYL1, YUC8,
ZF14, ZF2, ZF3, ZIP2

Transcription factor: NLP7 (AT4G24020)
